Gene set: oocyte morphology variant WBPhenotype:0001260
Species: Caenorhabditis elegans
Database: WormEnrichr library RNAi Phenotypes WormBase 2018
Set type: genes associated with a phenotype

Genes (324):
abcf-1, act-1, act-3, act-5, agef-1, air-1, algn-2, ani-2, apb-1, arf-1, arf-5, arl-5, atad-3, atln-1, atp-1, atp-3, atp-4, bckd-1B, bir-1, bud-31, byn-1, C37C3.2, C47G2.3, C49A9.9, cacn-1,
cap-1, cars-1, ccf-1, ccm-3, cct-1, cct-2, cct-4, cct-5, cct-6, cct-7, cct-8, cdk-1, cfim-2, cgh-1, cmtr-1, col-131, copa-1, copb-1, copb-2, copd-1, copg-1, copz-1, cra-1, csn-2, cus-2,
cyk-3, cyk-4, cyn-15, cyn-4, cytb-5.2, D1046.18, dars-1, ddb-1, ddx-15, ddx-23, dgtr-1, dhc-1, div-1, dvc-1, dxbp-1, dyn-1, E02H9.3, E03H4.8, eef-2, efr-3, eftu-2, eif-1, eif-2Bdelta, eif-2gamma, eif-3.B,
eif-3.D, eif-3.E, eif-4A3, emb-8, emb-9, erfa-3, erm-1, F01G10.9, F21D5.7, F29G6.1, F37C12.14, F38A1.8, F40G12.9, F49C12.12, F59C6.12, F59E12.17, fars-1, fbf-1, fbf-2, fdps-1, fnta-1, gck-1, gei-4, gfat-2, ggtb-1,
gld-2, gld-3, glp-4, gna-2, gst-25, gut-2, hars-1, hil-7, hmgr-1, hmgs-1, hrpa-1, hrpr-1, hrpu-1, hsp-1, hsp-4, hsp-6, hsp-90, ifet-1, iff-1, ifg-1, imb-3, ints-4, isy-1, K01G5.10, K09E4.1,
kin-18, kin-19, lars-1, let-765, lev-11, lin-3, lin-41, lin-45, lmn-1, lnkn-1, lpd-2, lpd-5, lsm-5, mfsd-13.2, mog-2, mog-4, mog-5, mog-7, mrg-1, mrpl-40, mrps-10, mtr-4, mup-2, nars-1, ncbp-2,
ndab-2, ndub-10, nex-3, nhr-6, nmt-1, noah-2, noca-1, npp-10, npp-7, nsf-1, nud-1, oma-1, oops-1, orai-1, osgn-1, paa-1, pab-1, pad-1, pars-1, pas-3, pas-4, pas-5, pat-10, pat-3, pat-4,
patr-1, pbs-1, pbs-2, perm-2, pes-8, pfd-2, pho-1, pigb-1, plc-1, plc-3, plk-1, plrg-1, pod-1, ppk-1, prp-17, prp-18, prp-19, prp-21, prp-31, prp-4, prp-8, prp-9, rab-1, rab-11.1, rab-11.2,
rab-18, rab-6.2, ran-1, rbm-22, rbmx-2, rga-3, rho-1, rike-1, rnf-113, rnp-2, rnp-5, rnp-6, rnr-2, rog-1, rpb-11, rpb-2, rpc-2, rpc-25, rpl-23A.2, rpl-36, rplp-0, rpn-10, rpn-7, rps-11, rps-12,
rps-13, rps-14, rps-16, rps-17, rps-18, rps-2, rps-21, rps-24, rps-28, rps-29, rps-3, rps-6, rpsa-1, rpt-1, rpt-3, rpt-4, rpt-5, rsp-8, sam-4, sap-49, sar-1, sec-12, sec-23, sec-24.1, sec-61.A,
sfa-1, sftb-1, skp-1, sluh-7, sly-1, smgl-1, sna-3, snap-1, snap-29, snr-1, snr-2, snr-6, snrp-200, snu-23, snu-66, spcs-2, spe-15, spe-26, sqv-4, src-2, srpa-68, stip-1, syf-2, syf-3, syx-4,
syx-5, szy-4, T01C3.11, T07A9.14, T26G10.1, tads-1, taf-12, tat-5, tba-1, tba-2, tba-4, tbg-1, tcer-1, teg-4, tkr-3, tomm-40, top-3A, tpxl-1, ttr-14, uaf-1, uaf-2, uba-1, ubq-1, ufd-2, unc-37,
unc-45, uri-1, vbh-1, vha-1, vha-10, vha-12, vha-13, vha-14, vha-16, vha-19, vha-2, vha-4, vha-8, vha-9, vps-45, wee-1.3, Y32G9B.1, Y51A2A.4, Y57E12AL.6, Y65B4A.8, yju-2, ykt-6, ZK686.3, zmp-2
